Organism: Mus musculus
Source: NCI-Nature Pathway Interaction Database, Enrichment Map gene sets
Note: members projected from human orthologs

Genes (34):
Chuk, Mapk9, Faim2, Fasl, Mapk14, Fas, Ripk1, Birc2, Src, Smpd1, Fadd, Rfc1, Map2k6, Map3k1, Pdpk1, Btk, Mapk10, Map2k7, Casp8, Cflar, Pik3r1, Akt1, Mapk11, Ikbkg, Ikbkb,
Cltc, Casp3, Birc3, Pik3ca, Mapk8, Pik3cb, Ezr, Syk, Bid

Pathway: FAS (CD95) signaling pathway
